CPXM1 (Homo sapiens): relations recorded in curated interaction databases

CPXM1 interacts with MAPK3 (IntAct/BioGRID) [PMID 18230642, 18624398].